Organism: Homo sapiens
Source: PTMsigDB
Category: kinase substrate sites from in vitro kinase-to-phosphosite screens

Substrates and sites (112):
- TPI1 (triosephosphate isomerase 1): T173; T176
- CTNND1 (catenin delta 1): S230; T869
- CARS1 (cysteinyl-tRNA synthetase 1): S117
- SND1 (staphylococcal nuclease and tudor domain containing 1): S126
- CFL1 (cofilin 1): T88; T91
- KPNA2 (karyopherin subunit alpha 2): T73
- LARS1 (leucyl-tRNA synthetase 1): T721
- PRPF40A (pre-mRNA processing factor 40A): T905
- SRRM2 (serine/arginine repetitive matrix 2): S1054
- HNRNPA2B1 (heterogeneous nuclear ribonucleoprotein A2/B1): S236
- RPS7 (ribosomal protein S7): T121; T123
- RAN (RAN, member RAS oncogene family): S150; T21
- SRSF2 (serine and arginine rich splicing factor 2): S2
- RPL26 (ribosomal protein L26): S12; S23
- NOP58 (NOP58 ribonucleoprotein): T427; T435
- CAPZB (capping actin protein of muscle Z-line subunit beta): S245; T186
- RPS14 (ribosomal protein S14): T140
- MAP4K4 (mitogen-activated protein kinase kinase kinase kinase 4): T187; T191
- HSP90AA1 (heat shock protein 90 alpha family class A member 1): S476
- SLC7A5 (solute carrier family 7 member 5): T45
- NOP56 (NOP56 ribonucleoprotein): S151
- NUDC (nuclear distribution C, dynein complex regulator): S136; T145
- ACTN4 (actinin alpha 4): S507
- MTA2 (metastasis associated 1 family member 2): S433
- SFN (stratifin): T175
- HNRNPF (heterogeneous nuclear ribonucleoprotein F): S203; T215
- TUBB (tubulin beta class I): T285; T290
- RRP1B (ribosomal RNA processing 1B): S404
- STIP1 (stress induced phosphoprotein 1): S42
- DSP (desmoplakin): T61
- HSBP1 (heat shock factor binding protein 1): T29
- PABPC1 (poly(A) binding protein cytoplasmic 1): T379
- H3-5 (H3.5 histone): T45
- SH2D4A (SH2 domain containing 4A): S124
- SSRP1 (structure specific recognition protein 1): T4
- EPRS1 (glutamyl-prolyl-tRNA synthetase 1): T745
- ACTN1 (actinin alpha 1): T424; T426
- HSPB1 (heat shock protein family B (small) member 1): T180
- HDGF (heparin binding growth factor): T184
- HSP90B1 (heat shock protein 90 beta family member 1): S447
- TPM4 (tropomyosin 4): T237
- EXOSC4 (exosome component 4): T80
- SFPQ (splicing factor proline and glutamine rich): S283
- TUFM (Tu translation elongation factor, mitochondrial): S312; T107; T430; T433; T278
- RACK1 (receptor for activated C kinase 1): T316
- RRM1 (ribonucleotide reductase catalytic subunit M1): S780
- HSP90AB1 (heat shock protein 90 alpha family class B member 1): T637
- HNRNPAB (heterogeneous nuclear ribonucleoprotein A/B): S242
- EIF5 (eukaryotic translation initiation factor 5): T227
- ANXA5 (annexin A5): S37
- RPS2 (ribosomal protein S2): T230
- ALDOA (aldolase, fructose-bisphosphate A): T119; T49
- DUT (deoxyuridine triphosphatase): T239
- EIF3G (eukaryotic translation initiation factor 3 subunit G): T190
- NUCLEOLIN (nucleolin multifunctional protein): T464
- SMARCA4 (SWI/SNF related BAF chromatin remodeling complex subunit ATPase 4): T1363
- LIMCH1 (LIM and calponin homology domains 1): S45
- NAP1L1 (nucleosome assembly protein 1 like 1): T64
- TOMM70 (translocase of outer mitochondrial membrane 70): S110
- GAPDH (glyceraldehyde-3-phosphate dehydrogenase): T177
- Q58FF6: S34
- EIF5A (eukaryotic translation initiation factor 5A): S23; T9; T17
- RUVBL2 (RuvB like AAA ATPase 2): T3; T7; T194
- TMPO (thymopoietin): T137
- PKM (pyruvate kinase M1/2): S77; S100; T454; T80; T95
- SPTBN1 (spectrin beta, non-erythrocytic 1): S781
- RAB13 (RAB13, member RAS oncogene family): S164
- CCT5 (chaperonin containing TCP1 subunit 5): S51
- CLASP2 (cytoplasmic linker associated protein 2): S1027
- RPL13 (ribosomal protein L13): S97
- Q5VTE0: S224; T227
- RPS11 (ribosomal protein S11): T6
- SNRPC (small nuclear ribonucleoprotein polypeptide C): T11; T14
- MYBBP1A (MYB binding protein 1a): S1207
- EIF2S3 (eukaryotic translation initiation factor 2 subunit gamma): S410; T41
- PA2G4 (proliferation-associated 2G4): T386
- SUB1 (SUB1 regulator of transcription): S104; S111
- RPL8 (ribosomal protein L8): T143
- RPL5 (ribosomal protein L5): T177
- HNRNPH1 (heterogeneous nuclear ribonucleoprotein H1): S281
- PDLIM5 (PDZ and LIM domain 5): T80
- ACTB (actin beta): T203
- PEBP1 (phosphatidylethanolamine binding protein 1): S109; T101
- CDV3 (CDV3 homolog): S8; T4
- CCT3 (chaperonin containing TCP1 subunit 3): T421
- RPL3 (ribosomal protein L3): S265
- HNRNPUL1 (heterogeneous nuclear ribonucleoprotein U like 1): S398; T393
- RPL19 (ribosomal protein L19): S13
- SF3A1 (splicing factor 3a subunit 1): S506; S508
- HNRNPU (heterogeneous nuclear ribonucleoprotein U): T535; T563; T513
- HNRNPA1 (heterogeneous nuclear ribonucleoprotein A1): S22; S368
- INF2 (inverted formin 2): T1206
- SF3B1 (splicing factor 3b subunit 1): T203
- HNRNPH3 (heterogeneous nuclear ribonucleoprotein H3): S167
- KRT18 (keratin 18): T404
- RPS4X (ribosomal protein S4 X-linked): S204
- GPI (glucose-6-phosphate isomerase): T250
- EDF1 (endothelial differentiation related factor 1): T10
- RPL12 (ribosomal protein L12): T128
- RPS29 (ribosomal protein S29): S9
- TUBB6 (tubulin beta 6 class V): T72
- CFL2 (cofilin 2): T88; T91
- TKT (transketolase): S3
- EIF3I (eukaryotic translation initiation factor 3 subunit I): T219
- H1-4 (H1.4 linker histone, cluster member): T18
- CKB (creatine kinase B): T322
- ILF3 (interleukin enhancer binding factor 3): S190; T188
- EEF1D (eukaryotic translation elongation factor 1 delta): T125; T129
- ENO1 (enolase 1): S272; T100
- IMPDH2 (inosine monophosphate dehydrogenase 2): S508
- ANXA2 (annexin A2): S26; T31
- TMSB10 (thymosin beta 10): S12

Kinase: MAP4K4.HGK (mitogen-activated protein kinase kinase kinase kinase 4)
